# RNA lariat debranching enzyme activity

Organism: Xenopus laevis
Source: Gene Ontology annotations
Aspect: molecular function
Evidence codes: IEA electronic annotation; ISS sequence or structural similarity

Catalysis of the hydrolysis of branched RNA structures that contain vicinal 2'-5'- and 3'-5'-phosphodiester bonds at a branch point nucleotide.

Genes annotated directly (2):
- dbr1.L (debranching RNA lariats 1 L homeolog): enables, ISS; IEA
- dbr1.S (debranching RNA lariats 1 S homeolog): enables, ISS; IEA

Identifier: GO:0008419
Parent terms: is a RNA endonuclease activity producing 5'-phosphomonoesters, hydrolytic mechanism
